# induced systemic resistance

Organism: Rattus norvegicus
Source: Gene Ontology annotations
Aspect: biological process
Evidence codes: ISO sequence orthology

A response to non-pathogenic bacteria that confers broad spectrum systemic resistance to disease that does not depend upon salicylic acid signaling.

Genes annotated directly (1):
- Myd88 (MYD88, innate immune signal transduction adaptor): acts upstream of or within, ISO

Identifier: GO:0009682
Parent terms: is a defense response to bacterium; is a innate immune response
